Gene list: MP_ABSENT_PANCREATIC_BETA_CELLS
Species: Mus musculus
Database: MSigDB 2026.2.Mm, Mammalian Phenotype Ontology
Description: absence of the cells of the pancreas that secrete insulin
Exact source: MP:0009174

Members (8):
- Ins2 (insulin II)
- Glis3 (GLIS family zinc finger 3)
- Pax6 (paired box 6)
- Neurog3 (neurogenin 3)
- Onecut1 (one cut domain, family member 1)
- Nkx2-2 (NK2 homeobox 2)
- Pax4 (paired box 4)
- Eif2ak3 (eukaryotic translation initiation factor 2 alpha kinase 3)
